spermatogenic failure 79
Rattus norvegicus, Alliance of Genome Resources disease annotations

A spermatogenic failure characterized by an abnormal acrosome reaction and impaired membrane potential after capacitation that has material basis in homozygous mutation in the KCNU1 gene on chromosome 8p11.23.

Identifier: DOID:0070578
Synonyms: SPGF79
Parent terms: is a autosomal recessive disease; is a spermatogenic failure
Evidence codes: IEA electronic annotation

Associated genes (1):
- Kcnu1 (potassium calcium-activated channel subfamily U member 1): implicated via orthology, IEA based on KCNU1 (Hsa)
